# positive regulation of fractalkine production (GO:0032724)

Organism: Mus musculus
Source: miEAA, GO Annotations indirect mature

microRNAs (5):
- mmu-miR-125b-5p
- mmu-miR-19a-3p
- mmu-miR-296-3p
- mmu-miR-298-5p
- mmu-miR-351-5p
